GOBP_REGULATION_OF_TOLL_LIKE_RECEPTOR_3_SIGNALING_PATHWAY
Homo sapiens, MSigDB 2026.2.Hs, GO biological process

regulation of toll-like receptor 3 signaling pathway

Exact source: GO:0034139

Members (9):
- F2RL1 (F2R like trypsin receptor 1)
- PTPN22 (protein tyrosine phosphatase non-receptor type 22)
- RNF170 (ring finger protein 170)
- SRC (SRC proto-oncogene, non-receptor tyrosine kinase)
- TIRAP (TIR domain containing adaptor protein)
- TNFAIP3 (TNF alpha induced protein 3)
- TRIM3 (tripartite motif containing 3)
- UBQLN1 (ubiquilin 1)
- WDFY1 (WD repeat and FYVE domain containing 1)
